Transcription factor: DZIP1 (DAZ interacting zinc finger protein 1)
Species: Homo sapiens
Database: ChEA3 tissue library, all tissues
Content: genes co-expressed with the factor in samples of this tissue

Co-expressed genes (300):
ZBTB26, AC018638.1, L3MBTL2, ZNF724, CTRC, IRAK1BP1, ANKRD20A1, PDCL3P6, CEP104, RP11-54D18.2, AK4P4, BRCA2, CRISPLD1, MARCKS, ENAH, ZNF225, DDAH1, TUB, RP11-94D20.1, ZUP1, DCUN1D4, IPO8, GOLGA8T, TRHDE, RPL7P31,
CDC37P1, POU3F4, ZNF300P1, SCN10A, CDK1, HOOK3, ADGRL2, KIF21A, YPEL1, APOL5, MED28P8, ABCD3, ATRX, PTBP1P, HDIP1, ZNF532, RP11-80I15.1, SRSF6, TAL2, CCDC30, RP11-648O15.1, DCLK1, CROCCP3, HES5, DPYSL2,
RP11-382A20.3, OLA1P2, ABI2, SOX9, KLF14, TOX3, ZNF528, RAD17, RBBP6, MID1, COL6A4P1, PSD3, KIF1B, ZNF660, GUCY2GP, QKI, FAT3, UBE2W, UQCRHL, FZD3, INTU, SEPTIN7, SPC25, LARS2, CH17-164J11.1,
ZIM2, COL28A1, VBP1, RP3-403A15.5, FGF5, HSP90AA1, FMN2, FRMPD4, NTN1, BRDT, MYH10, KIAA0753, ARSB, NUAK1, DRC8, VANGL2, SESTD1, ITSN1, EIF4G3, MPDZ, PLEKHA5, ZNF292, POU3F2, ARL10, AP3B1,
NEO1, AKT3, NLGN2, REV3L, FAM110D, PANK1, FIGN, PLPPR1, FGFR1, C2orf42, RTN4, NR2F1, MAP2, PTPRG, ST13P21, JAM3, SIPA1L2, RWDD1, TAFA5, BUB3P1, PTCHD1, JADE1, HAUS6, LRRN1, SLC35F1,
AKAP6, CTNND2, DIPK2A, ZNF850, SALL1, SOX2, POLR3GL, L2HGDH, CNTN6, EN2, NOVA1, WASF3, PTPRD, TRIB2, IPO5P1, RABGAP1, ROBO1, CATSPER3, FBXO11, TCEAL6, CDH2, EFNB3, IFT81, PCDHA4, RP11-58E21.1,
NUDT3, HSPA1A, BEX3, RP6-24A23.6, TBC1D12, CEP135, CBX5, HMGA2, GLDC, TTLL7, CDH6, ZBBX, DYNC2H1, DFFA, LRRC17, FGFBP3, UBFD1, SEPTIN11, PPIG, ARNT2, AGAP1, CPLANE1, CSRP2, ESCO1, ADGRV1,
L3MBTL4, FMNL2, NCAM1, FUT9, SBNO1, NUP62CL, NHS, IRS4, KIF3C, ZCCHC24, RP11-170N16.2, RP11-574M7.2, BRAFP1, MTA3, WSCD1, RP11-536P16.5, ZNF618, KIF3A, VPS35, NPHP1, RSF1, NECTIN3, SEMA6A, BMPR1A, KPNA5,
SKIDA1, ADAM23, MORF4L1, RP11-1198D22.1, CLVS2, ARPIN, MAP4K4, RPL31P35, ZNF714, INSYN1, CACHD1, AFDN, ACVR2B, INPP5F, ATP8A2P3, ZNF711, SNAP91, DENND2A, CEP97, SMU1, ALDH7A1, PTPN13, SCRN1, GRIN2A, RND2,
RFTN2, HOMER1, ZDBF2, DTNA, ANKRD20A4P, HNRNPDL, SLC7A13, PPP2R5E, HMGCS1, CDON, POGZ, GRIA1, NPAS3, ENC1, ORC3, HSPA4L, SPON1, ATAD1, SFXN5, NHSL1, PNMA2, RAB30, GJC1, ADD2, PCDH10,
MKLN1, AUTS2, EPHB2, IQCF1, APC, TMEM178A, RBFOX2, POM121L1P, CIT, HUNK, CALM2, CCDC138, LRP6, AGO3, PEAK1, MEIS3, SHC3, GLI2, ABCB10P3, SOX1, SGO2, CHL1, ARHGAP21, TYRO3, KBTBD6,
PPP1R9A, ORC2, CASK, SASH1, DIXDC1, FERMT2, UBXN2B, SCD5, CR848007.2, SMAD9, TMTC2, FOXN4, MELK, B3GAT1, CACNG7, FAM161A, TNRC6A, ZNRF3, HAP1, TAOK1, SRGAP3, RP11-288H12.3, TENM3, FAM117B, RPAP2
